Leukemia_Bomben07_122genes
Homo sapiens, GeneSigDB

Table S1. Genes differentially expressed in IGHV3-21 versus non IGHV3-21 CLLs * genes names are those reported in the Operon 2.0 GAL (gene array layout) file; if possible  gene names were updated according to the “Onto-Translate” and “Onto-Miner” tools available in the context of the “Onto-Tools” open access software suite for analysis of microarray dataset (http://vortex.cs.wayne.edu/Projects.html); † according to the multi-SAM protocol reported in text; ‡ Median Log Difference (IGHV3-21 vs. non-IGHV3-21); § as shown in Fig. 5A (positions 1-122  from up to bottom).

Tissue: Leukemia
Study organism: Human
Platform: OPERON_HUMANv2
Source paper: PMID 17148579, TableS11

Genes (92):
- ABI1 (abl interactor 1)
- AK4 (adenylate kinase 4)
- AL096870.1
- AMELX (amelogenin X-linked)
- ANKRD34C (ankyrin repeat domain 34C)
- ARHGAP42 (Rho GTPase activating protein 42)
- BCAR3 (BCAR3 adaptor protein, NSP family member)
- BRCA1 (BRCA1 DNA repair associated)
- C14orf132 (chromosome 14 open reading frame 132)
- CA5B (carbonic anhydrase 5B)
- CDC42EP4 (CDC42 effector protein 4)
- CIBAR1 (CBY1 interacting BAR domain containing 1)
- CPLANE2 (ciliogenesis and planar polarity effector complex subunit 2)
- CSMD3 (CUB and Sushi multiple domains 3)
- CYP3A5 (cytochrome P450 family 3 subfamily A member 5)
- DAPK3 (death associated protein kinase 3)
- DDO (D-aspartate oxidase)
- DST (dystonin)
- DYNC1H1 (dynein cytoplasmic 1 heavy chain 1)
- DYNC2I1 (dynein 2 intermediate chain 1)
- EIF3J (eukaryotic translation initiation factor 3 subunit J)
- FAM117B (family with sequence similarity 117 member B)
- FAM20C (FAM20C golgi associated secretory pathway kinase)
- FAM241B (family with sequence similarity 241 member B)
- FKBP9P1 (FKBP prolyl isomerase 9 pseudogene 1)
- FRMD4A (FERM domain containing 4A)
- FRMD8 (FERM domain containing 8)
- FZD9 (frizzled class receptor 9)
- GAPDH (glyceraldehyde-3-phosphate dehydrogenase)
- GHRHR (growth hormone releasing hormone receptor)
- GPHN (gephyrin)
- HSD17B3 (hydroxysteroid 17-beta dehydrogenase 3)
- IGLC2 (immunoglobulin lambda constant 2)
- KALRN (kalirin RhoGEF kinase)
- LRCH1 (leucine rich repeats and calponin homology domain containing 1)
- MMP7 (matrix metallopeptidase 7)
- MPL (MPL proto-oncogene, thrombopoietin receptor)
- MRC1 (mannose receptor C-type 1)
- MRPS6 (mitochondrial ribosomal protein S6)
- MUSK (muscle associated receptor tyrosine kinase)
- NR3C2 (nuclear receptor subfamily 3 group C member 2)
- NUP62 (nucleoporin 62)
- OGFOD1 (2-oxoglutarate and iron dependent oxygenase domain containing 1)
- PAPOLA (poly(A) polymerase alpha)
- PCGF2 (polycomb group ring finger 2)
- PDCD6 (programmed cell death 6)
- PHF19 (PHD finger protein 19)
- PIP5K1B (phosphatidylinositol-4-phosphate 5-kinase type 1 beta)
- PLEKHM1 (pleckstrin homology and RUN domain containing M1)
- PMP22 (peripheral myelin protein 22)
- POMZP3 (POM121 and ZP3 fusion)
- PPP1R15B (protein phosphatase 1 regulatory subunit 15B)
- PRAC1 (PRAC1 small nuclear protein)
- PRDM5 (PR/SET domain 5)
- PRKCE (protein kinase C epsilon)
- PVT1 (Pvt1 oncogene)
- PXYLP1 (2-phosphoxylose phosphatase 1)
- RABGAP1L (RAB GTPase activating protein 1 like)
- RBFOX1 (RNA binding fox-1 homolog 1)
- RBM33 (RNA binding motif protein 33)
- RERG (RAS like estrogen regulated growth inhibitor)
- RND1 (Rho family GTPase 1)
- RP11-645C24.1
- RPS9 (ribosomal protein S9)
- RRN3 (RNA polymerase I transcription factor RRN3)
- RUNX1 (RUNX family transcription factor 1)
- SDCCAG8 (SHH signaling and ciliogenesis regulator SDCCAG8)
- SEPTIN10 (septin 10)
- SLC11A2 (solute carrier family 11 member 2)
- SLC26A3 (solute carrier family 26 member 3)
- SNAP47 (synaptosome associated protein 47)
- SNRNP40 (small nuclear ribonucleoprotein U5 subunit 40)
- SPOCD1 (SPOC domain containing 1)
- SRGAP2 (SLIT-ROBO Rho GTPase activating protein 2)
- STYK1 (STY kinase 1)
- TCF7L2 (transcription factor 7 like 2)
- TGFB2 (transforming growth factor beta 2)
- TOR1AIP1 (torsin 1A interacting protein 1)
- TSPAN8 (tetraspanin 8)
- TTLL2 (tubulin tyrosine ligase like 2)
- USP15 (ubiquitin specific peptidase 15)
- USP53 (ubiquitin specific peptidase 53)
- VIPR1 (vasoactive intestinal peptide receptor 1)
- VSTM2L (V-set and transmembrane domain containing 2 like)
- WAC (WW domain containing adaptor with coiled-coil)
- YEATS2 (YEATS domain containing 2)
- ZC3HAV1L (ZC3HAV1 like)
- ZNF268 (zinc finger protein 268)
- ZNF385B (zinc finger protein 385B)
- ZNF460 (zinc finger protein 460)
- ZNF773 (zinc finger protein 773)
- ZNF800 (zinc finger protein 800)
